Organism: Gallus gallus
Source: Gene Ontology annotations
Aspect: biological process
Evidence codes: IBA biological aspect of ancestor

Genes annotated directly (1):
- TOMM20 (translocase of outer mitochondrial membrane 20): involved in, IBA

GO term: tRNA import into mitochondrion
The process in which a tRNA is transported from the cytosol into the mitochondrial matrix.
Identifier: GO:0016031
Synonyms: cytoplasmic tRNA import into mitochondria; cytoplasmic tRNA transport into mitochondrion; cytoplasmic tRNA, mitochondrial import
Parent terms: is a RNA import into mitochondrion; is a tRNA transport
